GO term: histone H3T11 kinase activity
Species: Sus scrofa
Database: Gene Ontology annotations
Description: Catalysis of the reaction: histone H3-threonine (position 11) + ATP = histone H3-phosphothreonine (position 11) + ADP. This reaction is the addition of a phosphate group to the threonine residue at position 11 of histone H3.
Identifier: GO:0035402
Synonyms: histone H3-T11 kinase activity; histone kinase activity (H3-T11 specific); histone threonine kinase activity (H3-T11 specific); histone-threonine kinase activity (H3-T11 specific)
Parent terms: is a protein serine/threonine kinase activity; is a histone H3 kinase activity
Aspect: molecular function
Evidence codes: IBA biological aspect of ancestor; IEA electronic annotation

Genes annotated directly (1):
- CHEK1 (checkpoint kinase 1): enables, IBA; IEA
